# familial expansile osteolysis

Organism: Danio rerio
Source: Alliance of Genome Resources disease annotations
Evidence codes: IEA electronic annotation

A bone remodeling disease characterized by increased bone remodeling with osteolytic lesions mainly affecting the appendicular skeleton, bone pain, pathological fractures, childhood onset of conductive hearing loss, and premature tooth loss that has material basis in heterozygous mutation in the TNFRSF11A gene on chromosome 18q21.33.

Associated genes (1):
- tnfrsf11a (tumor necrosis factor receptor superfamily, member 11a, NFKB activator): implicated via orthology, IEA based on TNFRSF11A (Hsa)

Identifier: DOID:0111542
Synonyms: EOF; FEO; HEPOD; hereditary expansile polyostotic osteolytic dysplasia; McCabe disease
Parent terms: is a autosomal dominant disease; is a Osteolysis
